Zolmitriptan
Homo sapiens, Enrichr library IDG Drug Targets 2022

Set type: protein targets of a drug or compound
Resource: https://drugcentral.org/

Genes (10):
- ADRA2A (adrenoceptor alpha 2A)
- ADRA2B (adrenoceptor alpha 2B)
- ADRA2C (adrenoceptor alpha 2C)
- DRD1 (dopamine receptor D1)
- DRD2 (dopamine receptor D2)
- HTR1A (5-hydroxytryptamine receptor 1A)
- HTR1B (5-hydroxytryptamine receptor 1B)
- HTR1D (5-hydroxytryptamine receptor 1D)
- HTR1E (5-hydroxytryptamine receptor 1E)
- HTR1F (5-hydroxytryptamine receptor 1F)
